(3R)-hydroxyacyl-[acyl-carrier-protein] dehydratase activity
Bos taurus, Gene Ontology annotations

Catalysis of the reaction: a (3R)-hydroxyacyl-[acyl-carrier-protein] = a (2E)-enoyl-[acyl-carrier-protein] + H2O.

Identifier: GO:0019171
Synonyms: 3-hydroxyacyl-[acyl-carrier protein] dehydratase activity; 3-hydroxyacyl-ACP dehydratase activity
Parent terms: is a hydro-lyase activity
Aspect: molecular function
Evidence codes: IEA electronic annotation

Genes annotated directly (1):
- FASN (fatty acid synthase): enables, IEA
